Gene list: skin morphogenesis
Species: Homo sapiens
Database: Harmonizome dataset GO Biological Process Annotations 2015
Description: The process in which the anatomical structures of the skin are generated and organized. The skin is the external membranous integument of an animal. In vertebrates the skin generally consists of two layers, an outer nonsensitive and nonvascular epidermis (cuticle or skarfskin) composed of cells which are constantly growing and multiplying in the deeper, and being thrown off in the superficial layers, as well as an inner, sensitive and vascular dermis (cutis, corium or true skin) composed mostly of connective tissue. (Gene Ontology, GO_0043589)
Link: http://amigo.geneontology.org/amigo/term/GO:0043589
Set type: biological process

Genes (9):
ERRFI1, TP63, PSEN1, SRF, COL1A1, CDSN, ITGA2, COL1A2, GBA1
